negative regulation of interleukin-4-mediated signaling pathway
Sus scrofa, Gene Ontology annotations

Any process that stops, prevents or reduces the frequency, rate or extent of interleukin-4-mediated signaling pathway.

Identifier: GO:1902215
Synonyms: down regulation of IL-4-mediated signaling pathway; down regulation of interleukin-4-mediated signaling pathway; down regulation of interleukin-4-mediated signalling pathway; down-regulation of IL-4-mediated signaling pathway; down-regulation of interleukin-4-mediated signaling pathway; down-regulation of interleukin-4-mediated signalling pathway
Parent terms: is a negative regulation of cytokine-mediated signaling pathway; is a regulation of interleukin-4-mediated signaling pathway
Regulates: negatively regulates interleukin-4-mediated signaling pathway
Aspect: biological process
Evidence codes: IEA electronic annotation

Genes annotated directly (1):
- PTPRC (protein tyrosine phosphatase receptor type C): involved in, IEA
